# Epstein-Barr Virus Infections

Organism: Homo sapiens
Source: Harmonizome dataset HuGE Navigator Gene-Phenotype Associations
Set type: phenotype
Association: gene-phenotype associations by automated GWAS curation
Measurement: genetic association by text-mining

Infection with human herpesvirus 4 (HERPESVIRUS 4, HUMAN); which may facilitate the development of various lymphoproliferative disorders. These include BURKITT LYMPHOMA (African type), INFECTIOUS MONONUCLEOSIS, and oral hairy leukoplakia (LEUKOPLAKIA, HAIRY).. A Herpesviridae infectious disease that results_in infection, has_agent Human herpesvirus 4, which is transmitted_by contact with the saliva. (Experimental Factor Ontology, EFO_0000769)

Genes (273):
TIRAP, FGFR3, MMP16, E2F4, MMP12, MYC, TRAF1, TNF, SFN, PMAIP1, HLA-DPB1, BCL10, TSC2, SELENOM, CCR7, MMP11, ANPEP, MMP7, BIRC3, TAP1, GRB2, GPATCH11, E2F6, SH2D1A, TNKS2,
CDKN2C, HLA-A, FGF17, CD28, CD5, TP53, MKRN2, CYBA, ERLIN1, NF1, TRAF5, MICB, GATA3, MAPKAPK2, FGF4, FGF10, CASR, G6PC3, SPRY1, MMP14, PDK1, MC1R, FAS, TMED7, FGF8,
B3GNT3, CASP1, TOLLIP, DLL3, CFLAR, BIRC2, TRAF6, AIRE, BYSL, GPX1, TNFAIP3, CR2, CARD18, IL6, BAX, TICAM1, HLA-DRB5, CDC6, LY96, MBL2, MMP3, AFMID, MMP2, BCL6, TGFBR1,
E2F2, CCND2, SOCS5, MAP3K4, MAP1LC3A, SLC11A1, CD81, CCDC183, CDKN1C, ULBP2, KCNH6, SCNN1A, CDKN2A, CD4, SELENON, SELENOH, SELENOV, DPAGT1, FCGR2A, RHEB, IL7, MYD88, NFKB1, RNF175, RIPK1,
FRS2, IRAK2, IL17A, MSRB1, NLRP12, PRG3, TP63, TLR9, KIR2DS5, IL17C, CCR5, CHUK, BLNK, GFI1B, SERPINB5, CD86, MAP2K4, IL1B, CDKN2A-AS1, ALAS1, TLR6, CASP10, IL1RN, TERF2, RPS6KB1,
TGFB1, STK11, CTLA4, FADD, PIK3CA, HDAC5, CD33, PRF1, TLR1, CDKN1B, IKZF1, RMDN1, SPATA32, CCNE1, HLA-DQB1, HDAC7, MMP1, SOS1, TIMMDC1, AKT2, KIR3DS1, FGF9, FGF18, CASP8, TMEM230,
MMP13, KRAS, PTPN11, LPAR6, NTHL1, ULBP3, UBE2N, PRKAA1, WWP1, SLC44A2, HS2ST1, TLR4, TLR2, TAB2, E2F5, JAG2, MAP3K7, EIF2AK2, IL15, HLA-C, CHKA, CD14, CCNA1, MDM2, CDK2,
E2F3, FGFR2, BCL3, SIGIRR, HAVCR2, SARM1, RB1, ERAP1, HCG9, HLA-DRB1, POT1, CD27, RAF1, CDKN2B, ROCK1, IL12B, FGF23, PHAF1, TBK1, AKT1, IL2, BBC3, ABCF1, CASP9, RPL3L,
AKT3, FLACC1, CBL, HLA-DRA, TERT, CD180, ACAA1, BRAF, GADD45A, RELA, CDKN1A, PRKRAP1, HLA-B, IL21R, IL21, CSDE1, FGF2, MMP8, MAP2K3, AICDA, MTOR, SELENOF, FGF1, IL1A, CCL2,
NFKBIA, JAK3, GMPR2, AP1M2, HLA-DQA1, PEDS1, KIR2DS4, CDK4, SOCS2, TP73, YY1, TERF1, CD2, NOD1, SLC20A1, NDUFA3, CCND3, ULBP1, PIGU, PKD1, SELENOK, SOCS6, IL10, TNFRSF1A, IL2RA,
ACTR8, BAK1P1, CASP3, TNFSF14, JAK1, IKBKB, RIPK2, TEP1, SPACA9, BIRC5, CPT1B, MMP9, MAP3K14, CD80, IGF1R, TSC1, IL18, NECAB3, MS4A1, MAPK14, PTENP1, LPCAT2, IFNG
